Organism: Mus musculus
Source: Gene Ontology annotations
Aspect: molecular function
Evidence codes: IBA biological aspect of ancestor; IDA direct assay; IEA electronic annotation; IMP mutant phenotype; ISO sequence orthology

Genes annotated directly (3):
- Ffar1 (free fatty acid receptor 1): enables, IDA PMID:24130766; IBA; IEA; ISO
- Gpr174 (G protein-coupled receptor 174): enables, IMP (occurs in regulatory T cell; has input lysophosphatidylserine(1-)) PMID:26077720
- Gpr31b (G protein-coupled receptor 31, D17Leh66b region): enables, IMP PMID:29227475; IBA

Further genes annotated to more specific terms (14):
S1pr5 S1pr4 Lpar3 S1pr1 Sphk2 Sphk1 Gpr3 Lpar1 S1pr3 Lpar4 S1pr2 Gpr6 Lpar6 Lpar2

GO term: bioactive lipid receptor activity
Combining with a bioactive lipid and transmitting the signal across the membrane by activating an associated G-protein; promotes the exchange of GDP for GTP on the alpha subunit of a heterotrimeric G-protein complex. A bioactive lipid is a lipid for which changes in lipid levels result in functional consequences in a variety of cellular processes.
Identifier: GO:0045125
Parent terms: is a G protein-coupled receptor activity
Child terms with annotated genes: sphingosine-1-phosphate receptor activity (9); lysophosphatidic acid receptor activity (5)
